Gene set: PMC4496176-oncotarget-06-8687-s002.xls-breast down-regulated-Unnamed 47
Species: Homo sapiens
Database: Enrichr library Rummagene signatures
Study: PMC4496176
Set type: gene sets mined from supplementary tables of open-access papers
Resource: https://rummagene.com/

Labelled down (23):
FUT1 FUT4 ABO ST3GAL6 B3GNT3 B3GNT4 B3GALT2 B3GNT2 B4GALT2 FUT7 FUT9 B3GALT1 B4GALT1 B4GALT3 B3GALT5 ST3GAL3 ST3GAL4 B3GNT5 FUT2 B4GALT4 ST8SIA1 GCNT2 FUT2BP
